Organism: Homo sapiens
Source: Probes & Drugs

Targets (16):
- GABRA5 (gamma-aminobutyric acid type A receptor subunit alpha5): inverse agonist; drug target
- GABRB3 (gamma-aminobutyric acid type A receptor subunit beta3): inverse agonist; drug target
- GABRB2 (gamma-aminobutyric acid type A receptor subunit beta2): inverse agonist; drug target
- GABRA4 (gamma-aminobutyric acid type A receptor subunit alpha4): inverse agonist; drug target
- GABRA3 (gamma-aminobutyric acid type A receptor subunit alpha3): inverse agonist; drug target
- GABRG3 (gamma-aminobutyric acid type A receptor subunit gamma3): inverse agonist; drug target
- GABRG1 (gamma-aminobutyric acid type A receptor subunit gamma1): inverse agonist; drug target
- GABRB1 (gamma-aminobutyric acid type A receptor subunit beta1): inverse agonist; drug target
- GABRA2 (gamma-aminobutyric acid type A receptor subunit alpha2): inverse agonist; drug target
- GABRE (gamma-aminobutyric acid type A receptor subunit epsilon): inverse agonist; drug target
- GABRP (gamma-aminobutyric acid type A receptor subunit pi): inverse agonist; drug target
- GABRQ (gamma-aminobutyric acid type A receptor subunit theta): inverse agonist; drug target
- GABRG2 (gamma-aminobutyric acid type A receptor subunit gamma2): inverse agonist; drug target
- GABRA1 (gamma-aminobutyric acid type A receptor subunit alpha1): inverse agonist; drug target
- GABRD (gamma-aminobutyric acid type A receptor subunit delta): inverse agonist; drug target
- GABRA6 (gamma-aminobutyric acid type A receptor subunit alpha6): inverse agonist; drug target

Compound: Radequinil
